Organism: Homo sapiens
Source: MSigDB 2026.2.Hs, Human Phenotype Ontology

Members (225):
ANTXR1, ACTA2, ATP6V1B2, PIGT, FGFR3, VAC14, SMAD2, EFEMP2, VPS13B, THSD4, BCOR, TECR, EP300, ARID2, CHD6, ADAMTS10, WNT5A, MAPK1, SLC35C1, MADD, MYH11, NAA10, OCRL, RARS2, SLC6A17,
ORC1, SMAD4, ATP7A, ABCC6, ORC4, TWIST1, CRKL, WNT7A, PIGA, TGFBR1, KIF26A, ELMO2, NEB, MAP2K1, TBC1D32, PTPN11, TRPS1, PCDHGC4, SLC25A46, RILPL1, KLHL41, GRIA3, ESAM, RBSN, PSMD12,
MFAP5, SLC25A12, APC, PEX1, KDM6A, NSD1, MAT2A, TBC1D24, COL3A1, TARS1, GNE, MED25, PEX5, BBS1, ATN1, GPC4, ERMARD, EFEMP1, TPM3, DHRS3, GTF2H5, HERC2, FIG4, SCARF2, DVL1,
MAP3K7, SPOUT1, IL11RA, COPB1, NEUROG1, H4C5, POR, DPM1, ELN, MUSK, CPT2, SCNM1, MED12L, TAOK1, CARS1, VPS35L, GRB10, BRCA1, UBR5, TAF1, FGFR2, CDC6, NDUFAF6, SH3BP2, HEY2,
FLNA, DIS3L2, ROR2, ERCC2, DBR1, UBE3B, ERCC3, FBN1, RPS6KA3, CCDC28B, RAB18, CCDC22, APC2, SPRED1, PCLO, HRAS, ABCD3, SLCO2A1, PIEZO2, COL11A1, CDT1, RNF113A, MESD, RNU4-2, DDX59,
SLC25A24, GTF3C3, MCM3AP, PPP2R5C, GTF2E2, CCBE1, CDK10, DVL3, RET, CTNNB1, HECW2, CNTNAP1, GIPC1, SIN3A, MYMX, PLOD1, TGFB3, LRP12, KCNK9, SETBP1, TGFBR2, BMPR1A, UFC1, GMNN, NOTCH2NLC,
INTU, BCR, SMS, MYLK, AMER1, KANSL1, SPTAN1, HNRNPK, ARL6, PTEN, LOX, AEBP1, MPLKIP, ATXN7L3, FGFR1, FZD2, FOXE3, SKI, PRKG1, SMARCA2, TBX1, ADNP, RUNX2, NOTCH3, CREBBP,
ZRSR2, MARS1, NEK9, CTSK, SOX5, ASXL3, NHS, ASXL1, HPGD, CNTN1, BRAF, HECTD4, AARS1, PTDSS1, PRUNE1, DPYSL5, TBX2, AFF4, JKAMP, SMG9, MED12, WASHC5, ASCC3, SPTBN1, KMT2D,
SPEN, ZFX, FOXP2, DST, INTS11, TBCK, SMAD3, SLC6A1, NUTM2B-AS1, CDC45, TGFB2, MEGF8, ORC6, TCTN3, ACTA1, FBXO22, IPO8, COL12A1, IFT122, NONO, LRP4, GPC3, SPRED2, SLC6A11, RECQL4

Gene set: HP_NARROW_PALATE
Narrow palate. Width of the palate more than 2 SD below the mean (objective) or apparently decreased palatal width (subjective). [PMID:19125428]
Exact source: HP:0000189
